PMC2954851__F2
Homo sapiens, Harmonizome dataset PFOCR Pathway Figure Associations 2024

Protein serine/threonine phosphatases in the DNA damage response pathway (Pathway Figure Optical Character Recognition, )

Study: PMC2954851
Link: https://pfocr.wikipathways.org/figures/PMC2954851__F2.html
Set type: pathway
Association: protein-pathway associations extracted from figures in published literature
Measurement: association by literature curation

Genes (9):
ATM, ATR, ATRIP, BRCA1, H2AX, MDM2, MRE11, RAD1, RAD50
